Organism: Rattus norvegicus
Source: Gene Ontology annotations
Aspect: biological process
Evidence codes: IDA direct assay; IEA electronic annotation; IEP expression pattern; IMP mutant phenotype; ISO sequence orthology; ISS sequence or structural similarity

Genes annotated directly (11):
- Dnmt3a (DNA methyltransferase 3 alpha): involved in, IEP PMID:19833194
- Gsn (gelsolin): involved in, ISO
- Atf2 (activating transcription factor 2): involved in, ISO
- Gsk3b (glycogen synthase kinase 3 beta): involved in, IDA PMID:28638224
- Bid (BH3 interacting domain death agonist): acts upstream of or within, ISO | involved in, ISS; ISO
- Pik3cg (phosphatidylinositol-4,5-bisphosphate 3-kinase, catalytic subunit gamma): involved in, IMP PMID:20675006
- Stk3 (serine/threonine kinase 3): acts upstream of or within, ISO | involved in, IEA
- Atf7 (activating transcription factor 7): involved in, ISO
- Kcnn4 (potassium calcium-activated channel subfamily N member 4): involved in, IMP PMID:27354175
- Casp6 (caspase 6): involved in, ISS; ISO
- Stk4 (serine/threonine kinase 4): acts upstream of or within, ISO | involved in, IEA

Genes annotated directly: acts upstream of or within, ISO (8):
Arf6, Bcl2l1, Casp8, Fas, Krt18, Krt8, Mtch2, Rb1

GO term: hepatocyte apoptotic process
Any apoptotic process in a hepatocyte, the main structural component of the liver.
Identifier: GO:0097284
Parent terms: is a epithelial cell apoptotic process
